Organism: Canis lupus familiaris
Source: Gene Ontology annotations
Aspect: biological process
Evidence codes: IBA biological aspect of ancestor; IEA electronic annotation

Genes annotated directly (1):
- SF3A1 (splicing factor 3a subunit 1): involved in, IEA; IBA

Genes annotated directly: involved in, IBA (11):
- A0A8I3NP67
- BCAS2 (BCAS2 pre-mRNA processing factor)
- CWC22 (CWC22 spliceosome associated protein homolog)
- LOC478184 (pre-mRNA-splicing factor SYF2)
- PRPF4 (pre-mRNA splicing tri-snRNP complex factor PRPF4)
- PRPF8 (pre-mRNA processing factor 8)
- SF1 (splicing factor 1)
- SF3A3 (splicing factor 3a subunit 3)
- SLU7 (SLU7 homolog, splicing factor)
- YJU2 (YJU2 splicing factor homolog)
- YJU2B (YJU2 splicing factor homolog B)

Genes annotated directly: involved in, IEA (11):
- DCPS (decapping enzyme, scavenger)
- C9H9orf78 (chromosome 9 C9orf78 homolog)
- PRP4K (pre-mRNA processing factor kinase PRP4K)
- A0A8I3PC57
- PRPF40B (pre-mRNA processing factor 40 homolog B)
- RBM17 (RNA binding motif protein 17)
- PRPF40A (pre-mRNA processing factor 40 homolog A)
- RBM22 (RNA binding motif protein 22)
- A0A8I3PLW9
- WBP4 (WW domain binding protein 4)
- NCBP2L (nuclear cap binding protein subunit 2 like)

Genes annotated directly: involved in, IBA; IEA (10):
A0A8I3Q9G0, SART1, A0A8I3S9X7, A0A8I3Q794, CLNS1A, CACTIN, SDE2, A0A8I3PBR0, CWC15, A0A8I3PBG7

Further genes annotated to more specific terms (4):
LOC119864316, PRPF39, SFSWAP, SNRPC

GO term: mRNA cis splicing, via spliceosome
The joining together, after removal of an intervening sequence composed of one or more introns, of two segments of the same RNA molecule via spliceosomal catalysis to produce an mRNA composed only of exon sequences that all came from the same primary transcript.
Identifier: GO:0045292
Synonyms: nuclear mRNA cis splicing, via spliceosome
Parent terms: is a mRNA splicing, via spliceosome
Child terms with annotated genes: mRNA 5'-splice site recognition (4)
